# TGIF

Organism: Homo sapiens
Source: Harmonizome dataset MotifMap Predicted Transcription Factor Targets
Set type: transcription factor
Association: target gene-transcription factor associations predicted using known transcription factor binding site motifs
Measurement: association by computational motif search

Genes (181):
SP4, NDUFB8, DDX31, LINC00331, SNORA70C, HORMAD1, MYOZ2, MYF6, HNF1B, MIR205, FNTB, DMPK, PRLHR, TAF5, PEX26, ANKRD35, CCDC34, VAC14, SLC26A4, IRAG2, NF2, BLOC1S1, TNFRSF19, SEC24A, CAB39,
TRAF3, MT-TA, SNORA21, HOXA3, MGC16275, CCDC102B, NHS, PAX6, ARID5A, ALX3, COX10, SPRED1, IL4, MYBPC1, TBX18, CEP57, CXXC5, CHODL, ARB2A, MIR135A2, TENM3, TSHZ1, ONECUT2, KIF2B, CCDC126,
PBX3, SIX3, AKAP9, SGMS2, PRICKLE2-AS3, BMP7, QTMAN, WAC, COPS4, UNC13B, NIPBL, NFIA, TPRG1, MIR4654, SLC12A2, AP4E1, BDP1, LDLRAP1, TBX2, EDC3, QRFP, PSME3, ITCH, MIR548AS, HOXA13,
MAP3K13, FOXP1, TRIM55, SLC4A4, CYLD, FBH1, NRTN, AGAP3, MOSMO, WNT10A, NFIB, MAP3K7CL, CEP250, LRRC30, ADGRL2, TMTC2, OMA1, ITGA10, LNP1, THPO, PNOC, AANAT, SOX2-OT, ARMH3, METTL21EP,
SPAG5, RAMP2, PPP2R1B, RPS6KB1, MAP7D1, TLE1, EML1, MTCP1, ATXN7L2, LINC03103, TMEM109, AKR1B1, RUNX1, TENM2, PLCL2, HEYL, SPATA20, EDC4, MIR4681, DCAF17, WDR7, MIR124-2, KIF3C, FNBP1L, DES,
ZNF852, CHRNB3, NUP93, PPARGC1B, FOXF1, OST4, L3MBTL3, ATR, TNS1, DDB1, MAST2, OTX2-AS1, HCFC2, TANC1, CCDC191, KALRN, EVL, TRIM54, KCNQ4, TGIF1, SGIP1, SLC22A16, FREM2, GJB1, DLEU1,
CNTNAP5, MAP2K5, MITF, MAST4, DMC1, MBD5, WDR81, NFASC, CCDC158, MIR4768, DNAJC3, SLAIN1, KIAA1217, HOXA7, SLC30A8, DLX6-AS1, RBX1, MAP2K3, TRAC, DRD2, DIXDC1, MAB21L2, RAPGEF4, TTC17, MIR4434,
MIR575, UBR3, DYSF, KLHDC8B, MEIS2, RANBP10
